microRNA set: KANK2
Species: Homo sapiens
Database: miEAA, miRTarBase mature

microRNAs (31):
- hsa-miR-1-3p
- hsa-miR-106b-5p
- hsa-miR-124-3p
- hsa-miR-1321
- hsa-miR-139-3p
- hsa-miR-155-5p
- hsa-miR-193b-3p
- hsa-miR-26a-1-3p
- hsa-miR-26a-2-3p
- hsa-miR-26b-5p
- hsa-miR-3150b-3p
- hsa-miR-370-3p
- hsa-miR-3928-3p
- hsa-miR-4270
- hsa-miR-4441
- hsa-miR-4681
- hsa-miR-4739
- hsa-miR-4756-5p
- hsa-miR-4784
- hsa-miR-4793-5p
- hsa-miR-483-5p
- hsa-miR-664a-3p
- hsa-miR-6731-3p
- hsa-miR-6754-5p
- hsa-miR-6780b-3p
- hsa-miR-6818-3p
- hsa-miR-6893-3p
- hsa-miR-7106-5p
- hsa-miR-7151-5p
- hsa-miR-765
- hsa-miR-92a-3p
